# BL1871 (NCOA6)

Organism: Homo sapiens
Source: Harmonizome dataset NURSA Protein Complexes
Set type: protein complex
Association: protein-protein complex associations by identification of protein in complex recovered using IP-MS
Measurement: protein complex by immuno-precipitation followed by mass spectrometry

Genes (110):
- ACTG1 (actin gamma 1)
- SEPTIN9 (septin 9)
- LAS1L (LAS1 like ribosome biogenesis factor)
- HSPA5 (heat shock protein family A (Hsp70) member 5)
- HDAC2 (histone deacetylase 2)
- WDR5 (WD repeat domain 5)
- EIF4A2 (eukaryotic translation initiation factor 4A2)
- FLNA (filamin A)
- TOP1 (DNA topoisomerase I)
- BAP1 (BRCA1 associated deubiquitinase 1)
- PBRM1 (polybromo 1)
- RFC1 (replication factor C subunit 1)
- HSPA6 (heat shock protein family A (Hsp70) member 6)
- KPNA2 (karyopherin subunit alpha 2)
- SMARCA4 (SWI/SNF related BAF chromatin remodeling complex subunit ATPase 4)
- TUBB2A (tubulin beta 2A class IIa)
- UTY (ubiquitously transcribed tetratricopeptide repeat containing, Y-linked)
- RPLP0 (ribosomal protein lateral stalk subunit P0)
- IFI16 (interferon gamma inducible protein 16)
- SMARCC1 (SWI/SNF related BAF chromatin remodeling complex subunit C1)
- HOMEZ (homeobox and leucine zipper encoding)
- DDX46 (DEAD-box helicase 46)
- SMARCB1 (SWI/SNF related BAF chromatin remodeling complex subunit B1)
- CLASP1 (cytoplasmic linker associated protein 1)
- TAF8 (TATA-box binding protein associated factor 8)
- HSPA2 (heat shock protein family A (Hsp70) member 2)
- CLASP2 (cytoplasmic linker associated protein 2)
- TPR (translocated promoter region, nuclear basket protein)
- CLTC (clathrin heavy chain)
- UBA52 (ubiquitin A-52 residue ribosomal protein fusion product 1)
- FLYWCH1 (FLYWCH-type zinc finger 1)
- HNRNPU (heterogeneous nuclear ribonucleoprotein U)
- ZBTB7A (zinc finger and BTB domain containing 7A)
- EXOSC10 (exosome component 10)
- NUMA1 (nuclear mitotic apparatus protein 1)
- AHCTF1 (AT-hook containing transcription factor 1)
- STRN3 (striatin 3)
- HSPA1A (heat shock protein family A (Hsp70) member 1A)
- NCOA6 (nuclear receptor coactivator 6)
- GCN1 (GCN1 activator of EIF2AK4)
- NOLC1 (nucleolar and coiled-body phosphoprotein 1)
- POLR1A (RNA polymerase I subunit A)
- NACC1 (nucleus accumbens associated 1)
- KMT2C (lysine methyltransferase 2C)
- TOP2A (DNA topoisomerase II alpha)
- TRIM28 (tripartite motif containing 28)
- ZBED1 (zinc finger BED-type containing 1)
- KIFC1 (kinesin family member C1)
- BCR (BCR activator of RhoGEF and GTPase)
- SF3B3 (splicing factor 3b subunit 3)
- RBM39 (RNA binding motif protein 39)
- MAD1L1 (mitotic arrest deficient 1 like 1)
- INO80E (INO80 complex subunit E)
- RUVBL2 (RuvB like AAA ATPase 2)
- RBBP5 (RB binding protein 5, histone lysine methyltransferase complex subunit)
- KIF23 (kinesin family member 23)
- TUBB3 (tubulin beta 3 class III)
- ASH2L (ASH2 like, histone lysine methyltransferase complex subunit)
- DDX21 (DExD-box helicase 21)
- POLR1G (RNA polymerase I subunit G)
- CLIP1 (CAP-Gly domain containing linker protein 1)
- TAF6 (TATA-box binding protein associated factor 6)
- XPO1 (exportin 1)
- HCFC1 (host cell factor C1)
- ARID2 (AT-rich interaction domain 2)
- EEF1A2 (eukaryotic translation elongation factor 1 alpha 2)
- PCBP2 (poly(rC) binding protein 2)
- SMARCA5 (SNF2 related chromatin remodeling ATPase 5)
- H2AC15 (H2A clustered histone 15)
- ASCC3 (activating signal cointegrator 1 complex subunit 3)
- TUBB4B (tubulin beta 4B class IVb)
- POLR1C (RNA polymerase I and III subunit C)
- HSP90AA1 (heat shock protein 90 alpha family class A member 1)
- WDR3 (WD repeat domain 3)
- MATR3 (matrin 3)
- PAGR1 (PAXIP1 associated glutamate rich protein 1)
- SMARCD2 (SWI/SNF related BAF chromatin remodeling complex subunit D2)
- HSPA1L (heat shock protein family A (Hsp70) member 1 like)
- LMNA (lamin A/C)
- SNRNP200 (small nuclear ribonucleoprotein U5 subunit 200)
- PYHIN1 (pyrin and HIN domain family member 1)
- EIF4A3 (eukaryotic translation initiation factor 4A3)
- TUBA1C (tubulin alpha 1c)
- KDM1B (lysine demethylase 1B)
- SPTAN1 (spectrin alpha, non-erythrocytic 1)
- TUBB2B (tubulin beta 2B class IIb)
- AHNAK (AHNAK nucleoprotein)
- SF3B2 (splicing factor 3b subunit 2)
- ASXL2 (ASXL transcriptional regulator 2)
- HSPA8 (heat shock protein family A (Hsp70) member 8)
- EEF1A1 (eukaryotic translation elongation factor 1 alpha 1)
- PAXIP1 (PAX interacting protein 1)
- HNRNPR (heterogeneous nuclear ribonucleoprotein R)
- RACGAP1 (Rac GTPase activating protein 1)
- KDM6A (lysine demethylase 6A)
- TUBB6 (tubulin beta 6 class V)
- DPY30 (dpy-30 histone methyltransferase complex regulatory subunit)
- SMARCC2 (SWI/SNF related BAF chromatin remodeling complex subunit C2)
- CDC5L (cell division cycle 5 like)
- POLR1B (RNA polymerase I subunit B)
- SPTBN1 (spectrin beta, non-erythrocytic 1)
- TCOF1 (treacle ribosome biogenesis factor 1)
- HSPA9 (heat shock protein family A (Hsp70) member 9)
- HSPA1B (heat shock protein family A (Hsp70) member 1B)
- HSP90AB1 (heat shock protein 90 alpha family class B member 1)
- TUBA3E (tubulin alpha 3e)
- HNRNPA1 (heterogeneous nuclear ribonucleoprotein A1)
- H2BC21 (H2B clustered histone 21)
- ACTL6A (actin like 6A)
- PCBP3 (poly(rC) binding protein 3)
